# cytoplasmic sequestering of protein (GO:0051220)

Organism: Mus musculus
Source: miEAA, GO Annotations indirect mature

microRNAs (23):
mmu-miR-5101, mmu-miR-223-3p, mmu-miR-362-5p, mmu-miR-10a-5p, mmu-miR-706, mmu-miR-10b-5p, mmu-miR-15a-5p, mmu-let-7b-5p, mmu-miR-324-3p, mmu-miR-149-5p, mmu-miR-19b-3p, mmu-miR-340-5p, mmu-miR-301b-3p, mmu-miR-425-5p, mmu-miR-331-3p, mmu-miR-3072-3p, mmu-miR-665-3p, mmu-miR-124-3p, mmu-miR-34b-5p, mmu-miR-24-3p, mmu-miR-339-5p, mmu-miR-541-5p, mmu-miR-3073a-5p
